combined oxidative phosphorylation deficiency 21
Drosophila melanogaster, Alliance of Genome Resources disease annotations

A combined oxidative phosphorylation deficiency characterized either by onset within the first months of life of severe hypotonia, failure to thrive, epilepsy, and early death or by onset after 6 months of life with a milder course and longer survival that has material basis in homozygous or compound heterozygous mutation in the TARS2 gene on chromosome 1q21.2.

Identifier: DOID:0111465
Synonyms: COMBINED OXIDATIVE PHOSPHORYLATION DEFECT TYPE 21; COXPD21
Parent terms: is a autosomal recessive disease; is a combined oxidative phosphorylation deficiency
Evidence codes: IEA electronic annotation

Associated genes (1):
- ThrRS (Threonyl-tRNA synthetase): implicated via orthology, IEA based on TARS2 (Hsa)
